Organism: Homo sapiens
Source: miEAA, miRWalk GO mature

microRNAs (40):
hsa-miR-671-5p, hsa-miR-769-3p, hsa-miR-484, hsa-miR-99a-5p, hsa-miR-17-3p, hsa-miR-145-5p, hsa-miR-324-5p, hsa-miR-505-5p, hsa-miR-455-3p, hsa-miR-615-3p, hsa-miR-26b-5p, hsa-miR-125a-5p, hsa-miR-125b-2-3p, hsa-miR-147b-3p, hsa-miR-1296-5p, hsa-miR-328-3p, hsa-miR-100-5p, hsa-miR-186-5p, hsa-miR-19b-3p, hsa-miR-10a-5p, hsa-miR-27b-3p, hsa-let-7b-5p, hsa-miR-590-3p, hsa-miR-877-5p, hsa-miR-132-3p,
hsa-miR-7-5p, hsa-miR-92a-3p, hsa-miR-18a-3p, hsa-miR-1-3p, hsa-miR-30a-5p, hsa-miR-1226-3p, hsa-miR-940, hsa-miR-221-3p, hsa-miR-16-5p, hsa-let-7a-5p, hsa-miR-744-5p, hsa-miR-320a-3p, hsa-miR-128-3p, hsa-miR-193b-3p, hsa-let-7e-5p

microRNA set: GO0005747 mitochondrial respiratory chain complex i
